axonal transport of messenger ribonucleoprotein complex
Homo sapiens, SynGO expert annotations, shown on human orthologs

Identifier: GO:0099088
Parent terms: under axonal transport

Genes annotated directly (1):
- TERF2 (telomeric repeat binding factor 2): (Cultured neurons, RNAi / shRNA, Over-expression, Confocal, Whole-cell patch clamp) PMID 26586091
